PMC6718601-ACEL-18-e12996-s004.xlsx-Down-regulated genes-Table S3 Down-regulated Genes During Aging
Homo sapiens, Enrichr library Rummagene signatures

Study: PMC6718601
Set type: gene sets mined from supplementary tables of open-access papers
Resource: https://rummagene.com/

Labelled down (104):
- ABHD2 (abhydrolase domain containing 2, acylglycerol lipase)
- ACSL1 (acyl-CoA synthetase long chain family member 1)
- AMFR (autocrine motility factor receptor)
- ARMC12 (armadillo repeat containing 12)
- BCAT2 (branched chain amino acid transaminase 2)
- BCL2 (BCL2 apoptosis regulator)
- BHMT2 (betaine--homocysteine S-methyltransferase 2)
- BLOC1S2 (biogenesis of lysosomal organelles complex 1 subunit 2)
- BSCL2 (BSCL2 lipid droplet biogenesis associated, seipin)
- CASTOR2 (cytosolic arginine sensor for mTORC1 subunit 2)
- CASTOR3P (CASTOR family member 3, pseudogene)
- CHN2 (chimerin 2)
- CHUK (component of inhibitor of nuclear factor kappa B kinase complex)
- CLIC6 (CLIC family member 6)
- CPVL (carboxypeptidase vitellogenic like)
- DAAM2 (dishevelled associated activator of morphogenesis 2)
- DDN (dendrin)
- DPH3 (diphthamide biosynthesis 3)
- DPH3P1 (diphthamide biosynthesis 3 pseudogene 1)
- ENO3 (enolase 3)
- ETV5 (ETS variant transcription factor 5)
- FADS1 (fatty acid desaturase 1)
- FLVCR2 (FLVCR choline and putative heme transporter 2)
- FRMD3 (FERM domain containing 3)
- FZD7 (frizzled class receptor 7)
- FZD9 (frizzled class receptor 9)
- GBE1 (1,4-alpha-glucan branching enzyme 1)
- GCLM (glutamate-cysteine ligase modifier subunit)
- GFOD1 (Gfo/Idh/MocA-like oxidoreductase domain containing 1)
- GID4 (GID complex subunit 4 homolog)
- GLRX (glutaredoxin)
- GOLGA4 (golgin A4)
- H1-0 (H1.0 linker histone)
- H1-2 (H1.2 linker histone, cluster member)
- H2BC11 (H2B clustered histone 11)
- H2BC5 (H2B clustered histone 5)
- HBG1 (hemoglobin subunit gamma 1)
- HBG2 (hemoglobin subunit gamma 2)
- HK1 (hexokinase 1)
- HK2 (hexokinase 2)
- HMGA1 (high mobility group AT-hook 1)
- HMOX1 (heme oxygenase 1)
- HSD11B1 (hydroxysteroid 11-beta dehydrogenase 1)
- HSPA1B (heat shock protein family A (Hsp70) member 1B)
- HTATIP2 (HIV-1 Tat interactive protein 2)
- IFNLR1 (interferon lambda receptor 1)
- IGFN1 (immunoglobulin like and fibronectin type III domain containing 1)
- IRX3 (iroquois homeobox 3)
- ITGA8 (integrin subunit alpha 8)
- KCMF1 (potassium channel modulatory factor 1)
- KCTD21 (potassium channel tetramerization domain containing 21)
- KTN1 (kinectin 1)
- LIFR (LIF receptor subunit alpha)
- LONRF1 (LON peptidase N-terminal domain and ring finger 1)
- MAOA (monoamine oxidase A)
- MAPK6 (mitogen-activated protein kinase 6)
- MCFD2 (multiple coagulation factor deficiency 2, ER cargo receptor complex subunit)
- MRLN (myoregulin)
- MT1X (metallothionein 1X)
- MT2A (metallothionein 2A)
- MTFR1 (mitochondrial fission regulator 1)
- MYLK4 (myosin light chain kinase family member 4)
- MYORG (myogenesis regulating glycosidase)
- NDRG4 (NDRG family member 4)
- NEU4 (neuraminidase 4)
- NFKBIB (NFKB inhibitor beta)
- NIN (ninein)
- NT5DC3 (5'-nucleotidase domain containing 3)
- NUPR1 (nuclear protein 1, transcriptional regulator)
- OSBPL3 (oxysterol binding protein like 3)
- OSGIN1 (oxidative stress induced growth inhibitor 1)
- PC (pyruvate carboxylase)
- PDZRN3 (PDZ domain containing ring finger 3)
- PHKA1 (phosphorylase kinase regulatory subunit alpha 1)
- PHTF2 (putative homeodomain transcription factor 2)
- PIM3 (Pim-3 proto-oncogene, serine/threonine kinase)
- PPARA (peroxisome proliferator activated receptor alpha)
- PSMD14 (proteasome 26S subunit, non-ATPase 14)
- PSTPIP2 (proline-serine-threonine phosphatase interacting protein 2)
- RBM20 (RNA binding motif protein 20)
- RELT (RELT TNF receptor)
- RHOD (ras homolog family member D)
- SDHAF2 (succinate dehydrogenase complex assembly factor 2)
- SIMC1 (SUMO interacting motifs containing 1)
- SLC25A18 (solute carrier family 25 member 18)
- SLC25A33 (solute carrier family 25 member 33)
- SLC38A1 (solute carrier family 38 member 1)
- SLC7A5 (solute carrier family 7 member 5)
- SOD2 (superoxide dismutase 2)
- SORT1 (sortilin 1)
- SPEG (striated muscle enriched protein kinase)
- SPIRE1 (spire type actin nucleation factor 1)
- STK40 (serine/threonine kinase 40)
- TBC1D1 (TBC1 domain family member 1)
- TFDP2 (transcription factor Dp-2)
- TMCC2 (transmembrane and coiled-coil domain family 2)
- TMEM100 (transmembrane protein 100)
- TNNI3 (troponin I3, cardiac type)
- TUBA1C (tubulin alpha 1c)
- TUBB4A (tubulin beta 4A class IVa)
- UBE2QL1 (ubiquitin conjugating enzyme E2 QL1)
- USP38 (ubiquitin specific peptidase 38)
- ZNF622 (zinc finger protein 622)
- ZRANB1 (zinc finger RANBP2-type containing 1)
